# ZSCAN18 (zinc finger and SCAN domain containing 18)

Organism: Homo sapiens
Source: ChEA3 tissue library, circulatory
Content: genes co-expressed with the factor in samples of this tissue

Co-expressed genes (300):
ZNF415, ADCY6, MAMDC4, RILPL1, LIN7A, FXYD6, GSN, IQSEC1, SLC27A1, NBEA, TCEA3, TNS1, CXXC5, ADAMTSL4, DIP2C, TLCD5, HDAC5, ANKRD9, C22orf39, DENND5B, MYO15B, PLEKHG3, ARHGEF10L, FGFR1, PLCB4,
TRAPPC12, FARP1, CICP14, TMEM63A, MTHFR, MPRIP, TPCN1, CRY2, SLC25A27, MZF1, MEF2A, LARGE1, HDAC4, BCAS3, PRDM16, GRIP2, PPM1L, TOM1L2, PALM2AKAP2, ALDH3A2, HEMK1, UBR3, CACNA1H, WTIP, GPR17,
BCAM, PPP1R3E, DNHD1, ZSCAN1, DMD, IL11RA, PIK3R3, PGM5, SLC41A1, ACAD10, SLC25A4, CORO6, PRKAA2, CACNA1C, CDHR5, ACAD11, CBX7, PFKFB2, CCND2, MEIS2, SGCD, AGAP1, BCL7A, IKBKB, ABI2,
PCDH7, RP4-597J3.1, RP11-701H24.9, CSPG4P11, MAN1C1, SEMA4C, ADHFE1, MLYCD, L3MBTL1, RBPMS2, PKD1, PTPRS, HMBOX1, ZNF808, GSTM2, ABCB9, SORBS1, EME2, PDE4DIP, CDK18, SMAD6, CRYAB, IGSF9B, ERBB4, ANK2,
RTEL1-TNFRSF6B, AF121897.4, PDE3A, CAMK2D, CH17-472G23.4, DSCAML1, ZXDC, RP11-446H18.1, KALRN, SMPX, SPEG, KCNQ1, TMOD1, EGF, ZNF875, ZBTB47, ATP8A2P2, FXYD2, CHP2, SORT1, CCDC141, PIP5K1B, SYDE2, LYNX1, MYOZ2,
MYORG, ARHGAP5, KIAA1614, CTNNA3, PROX1, GALNT17, PTPRM, FAM3A, TNNT2, KLHL24, SLC12A4, ZNF83, ACTN2, OBSCN, SRL, CFL1P3, ATG16L2, FABP3, RBPMS, ZNF445, CASZ1, KCNT2, CUX1, GID4, ITGA9,
AKAP19, CARNS1, HIPK2, COBL, ALS2CL, ZNF429, PHYKPL, MYOT, NDRG2, DNM1P51, ALG12, UNC45B, SLC8A1, AC024560.3, MTND1P21, RP11-315D13.1, MOCS1, GS1-124K5.10, CTNND2, ACOT11, MROH1, SLC2A11, SOCS7, ZNF814, RP11-203L2.3,
POPDC1, BMPR1AP1, MPPED2, GPX3, PLCD3, BBS5, AKAP13, GSE1, ZNF106, PKP2, RETREG1, HIPK3, SPTB, CXXC4, PDZD2, MICAL3, NSUN7, CECR7, PHKB, ADGB, JPH2, OBSL1, PLCXD3, DCAF10, GCOM1,
MAGI2, TRIM63, CPAMD8, SLC6A8, BKGD, RYR2, NPY6RP, MAOB, AP000347.2, CYB5R5, RBFOX1, CSPG4, MCF2L, KLHL31, TTN, TRIM55, ZNF347, NPEPPS, SVIL, CKMT2, ACP6, ADCY5, TACR1, SZT2, MYO18B,
WNK1, PTPN20, ALDH6A1, RGSL1, CPNE5, ZNF248, MAPK8IP3, SEMA6A, NDRG4, SORBS2, PCDH17, MECP2, CYP2J2, NEBL, ABRA, PLN, POPDC2, KRABD3, RP11-648L3.1, CAND2, SGCA, RP11-56H7.2, MYBPC3, CCSER2, RP11-108A14.2,
AC004980.7, MYOM3, KIF1A, NUTM2D, RGS6, AOPEP, SLC5A1, DPY19L2, SIK2, ACSS3, HACD1, ZNF154, KAT8, SLC16A8, PBX1, TANC2, ZNF529, USP2, UBAP1L, MIB2, RPL5P14, ARHGAP6, HEYL, CCNI, LIMCH1,
HRC, EPM2A, FN3K, DEGS2, USP49, RP3-449O17.1, ABCA2, HSDL2, DPY19L2P2, PPP1R12B, RSU1P3, MB, ZNF667, ARSG, PLEKHA7, SGIP1, MYH7, WNK2, AP000857.2, AC008072.1, HSPB7, PDXDC1, RGL3, ARHGAP10, KLF9
